autosomal dominant intellectual developmental disorder 45
Homo sapiens, Rat Genome Database disease ontology annotations

An autosomal dominant intellectual developmental disorder that has material basis in heterozygous mutation in the CIC gene on chromosome 19q13.

Identifier: DOID:0080236
Synonyms: autosomal dominant mental retardation 45; CIC-RELATED CONDITION; INTELLECTUAL DISABILITY, AUTOSOMAL DOMINANT 45; MRD45
Parent terms: is a autosomal dominant intellectual developmental disorder
Evidence codes: IAGP association of genotype and phenotype

Genes annotated directly (1):
- CIC (capicua transcriptional repressor): IAGP from ClinVar; IAGP from OMIM; IAGP from ClinVar PMID:25741868; 1 more
